GO term: acetyl-CoA biosynthetic process
Species: Caenorhabditis elegans
Database: Gene Ontology annotations
Description: The chemical reactions and pathways resulting in the formation of acetyl-CoA, a derivative of coenzyme A in which the sulfhydryl group is acetylated.
Identifier: GO:0006085
Synonyms: acetyl-CoA anabolism; acetyl-CoA biosynthesis; acetyl-CoA formation; acetyl-CoA synthesis
Parent terms: is a acetyl-CoA metabolic process; is a acyl-CoA biosynthetic process
Child terms with annotated genes: pyruvate decarboxylation to acetyl-CoA (4)
Aspect: biological process
Evidence codes: IBA biological aspect of ancestor; IEA electronic annotation

Genes annotated directly (4):
- acs-19 (Acetyl-coenzyme A synthetase): involved in, IEA; IBA
- mlcd-1 (Malonyl-CoA decarboxylase, mitochondrial): involved in, IBA
- acly-2 (ATP-citrate synthase): involved in, IEA; IBA
- acly-1 (putative ATP-citrate synthase): involved in, IEA; IBA

Further genes annotated to more specific terms (4):
pdha-1, dlat-1, dlat-2, pdhb-1
